Organism: Homo sapiens
Source: Enrichr library lncHUB lncRNA Co-Expression
Set type: genes whose expression correlates most with the named gene across public RNA-seq samples
Resource: https://amp.pharm.mssm.edu/lnchub/

Genes (100):
- CEP128 (centrosomal protein 128)
- DCX (doublecortin)
- PLEKHO1 (pleckstrin homology domain containing O1)
- RAC2 (Rac family small GTPase 2)
- ZBTB32 (zinc finger and BTB domain containing 32)
- TMEM131L (transmembrane 131 like)
- PITPNM2 (phosphatidylinositol transfer protein membrane associated 2)
- MTRFR (mitochondrial translation release factor in rescue)
- C12orf42 (chromosome 12 open reading frame 42)
- TMEM200B (transmembrane protein 200B)
- UNC5D (unc-5 netrin receptor D)
- TCF7 (transcription factor 7)
- AGBL1 (AGBL carboxypeptidase 1)
- GPSM3 (G protein signaling modulator 3)
- CCR9 (C-C motif chemokine receptor 9)
- ZAP70 (zeta chain of T cell receptor associated protein kinase 70)
- CD1A (CD1a molecule)
- RAB23 (RAB23, member RAS oncogene family)
- CMKLR1 (chemerin chemokine-like receptor 1)
- ADA (adenosine deaminase)
- CD1D (CD1d molecule)
- CD8B2 (CD8B family member 2)
- LTB (lymphotoxin beta)
- SEPTIN1 (septin 1)
- CARMIL2 (capping protein regulator and myosin 1 linker 2)
- PDZRN3 (PDZ domain containing ring finger 3)
- MZB1 (marginal zone B and B1 cell specific protein)
- PSMB11 (proteasome subunit beta 11)
- PTPRCAP (protein tyrosine phosphatase receptor type C associated protein)
- CBFA2T3 (CBFA2/RUNX1 partner transcriptional co-repressor 3)
- FLT3LG (fms related receptor tyrosine kinase 3 ligand)
- SERTM2 (serine rich and transmembrane domain containing 2)
- TBATA (thymus, brain and testes associated)
- ATP6AP1L (ATPase H+ transporting accessory protein 1 like (pseudogene))
- SH3TC1 (SH3 domain and tetratricopeptide repeats 1)
- CD1C (CD1c molecule)
- CD1E (CD1e molecule)
- LIMD2 (LIM domain containing 2)
- PVRIG (PVR related immunoglobulin domain containing)
- CD247 (CD247 molecule)
- TRAF3IP3 (TRAF3 interacting protein 3)
- LEF1 (lymphoid enhancer binding factor 1)
- TFDP2 (transcription factor Dp-2)
- POPDC2 (popeye domain cAMP effector 2)
- CD3D (CD3 delta subunit of T-cell receptor complex)
- NFATC3 (nuclear factor of activated T cells 3)
- ARL5C (ARF like GTPase 5C)
- ELOVL4 (ELOVL fatty acid elongase 4)
- PTCRA (pre T cell antigen receptor alpha)
- H2AZ1 (H2A.Z variant histone 1)
- TMIGD2 (transmembrane and immunoglobulin domain containing 2)
- APBB1IP (amyloid beta precursor protein binding family B member 1 interacting protein)
- THEMIS (thymocyte selection associated)
- CD3E (CD3 epsilon subunit of T-cell receptor complex)
- BCL11B (BCL11 transcription factor B)
- LAT (linker for activation of T cells)
- GRAP2 (GRB2 related adaptor protein 2)
- GPNMB (glycoprotein nmb)
- CD1B (CD1b molecule)
- CD3G (CD3 gamma subunit of T-cell receptor complex)
- TRAT1 (T cell receptor associated transmembrane adaptor 1)
- RAG2 (recombination activating 2)
- ARPP21 (cAMP regulated phosphoprotein 21)
- C17orf67 (chromosome 17 open reading frame 67)
- CDKN2C (cyclin dependent kinase inhibitor 2C)
- MMP14 (matrix metallopeptidase 14)
- GMFG (glia maturation factor gamma)
- CD8A (CD8 subunit alpha)
- DNTT (DNA nucleotidylexotransferase)
- RNASEH2B (ribonuclease H2 subunit B)
- TRIM63 (tripartite motif containing 63)
- SMPD3 (sphingomyelin phosphodiesterase 3)
- TOX2 (TOX high mobility group box family member 2)
- FBXO32 (F-box protein 32)
- SASH3 (SAM and SH3 domain containing 3)
- CD2 (CD2 molecule)
- ACAP1 (ArfGAP with coiled-coil, ankyrin repeat and PH domains 1)
- CD8B (CD8 subunit beta)
- LCK (LCK proto-oncogene, Src family tyrosine kinase)
- PTPN7 (protein tyrosine phosphatase non-receptor type 7)
- NAT14 (N-acetyltransferase 14 (putative))
- SH2D1A (SH2 domain containing 1A)
- RHOH (ras homolog family member H)
- SIT1 (signaling threshold regulating transmembrane adaptor 1)
- LRFN5 (leucine rich repeat and fibronectin type III domain containing 5)
- CD7 (CD7 molecule)
- ACSF3 (acyl-CoA synthetase family member 3)
- CD6 (CD6 molecule)
- HMGB2 (high mobility group box 2)
- SLAMF1 (signaling lymphocytic activation molecule family member 1)
- RAG1 (recombination activating 1)
- STMN1 (stathmin 1)
- TBC1D10C (TBC1 domain family member 10C)
- UBASH3A (ubiquitin associated and SH3 domain containing A)
- CDKN2D (cyclin dependent kinase inhibitor 2D)
- ATG14 (autophagy related 14)
- WHRN (whirlin)
- E2F2 (E2F transcription factor 2)
- PPP2R3B (protein phosphatase 2 regulatory subunit B''beta)
- OR10R2 (olfactory receptor family 10 subfamily R member 2)

Gene list: LINC01307
